Organism: Rattus norvegicus
Source: miEAA, miRWalk GO mature

microRNAs (1):
rno-miR-23b-3p

microRNA set: GO0061045 negative regulation of wound healing
